PMC11801220-NIHMS2038999-supplement-15.xlsx-Exc-MAFA-gene_MAFA
Homo sapiens, Harmonizome dataset Rummagene Transcription Factor Associations 2026

Study: PMC11801220
Set type: transcription factor
Association: gene-transcription factor associations from automated text-mining of biomedical literature
Measurement: association by text-mining

Genes (149):
- ABCA8 (ATP binding cassette subfamily A member 8)
- ADAMTSL1 (ADAMTS like 1)
- ADCY2 (adenylate cyclase 2)
- ADCY8 (adenylate cyclase 8)
- AGBL4 (AGBL carboxypeptidase 4)
- AMOTL1 (angiomotin like 1)
- ANO3 (anoctamin 3)
- ARHGAP32 (Rho GTPase activating protein 32)
- ATP8A1 (ATPase phospholipid transporting 8A1)
- B3GALT5 (beta-1,3-galactosyltransferase 5)
- BCL11A (BCL11 transcription factor A)
- BCL11B (BCL11 transcription factor B)
- BCL2L11 (BCL2 like 11)
- CABYR (calcium binding tyrosine phosphorylation regulated)
- CACNA2D3 (calcium voltage-gated channel auxiliary subunit alpha2delta 3)
- CALCRL (calcitonin receptor like receptor)
- CALN1 (calneuron 1)
- CAMK1D (calcium/calmodulin dependent protein kinase ID)
- CAP2 (cyclase associated actin cytoskeleton regulatory protein 2)
- CELF4 (CUGBP Elav-like family member 4)
- CHRDL2 (chordin like 2)
- CHRM2 (cholinergic receptor muscarinic 2)
- CHRM3 (cholinergic receptor muscarinic 3)
- CMYA5 (cardiomyopathy associated 5)
- COL25A1 (collagen type XXV alpha 1 chain)
- COL6A1 (collagen type VI alpha 1 chain)
- COL6A2 (collagen type VI alpha 2 chain)
- CPS1 (carbamoyl-phosphate synthase 1)
- CRLF1 (cytokine receptor like factor 1)
- CRY2 (cryptochrome circadian regulator 2)
- CYLD (CYLD lysine 63 deubiquitinase)
- DDR2 (discoidin domain receptor tyrosine kinase 2)
- DGKG (diacylglycerol kinase gamma)
- DGKH (diacylglycerol kinase eta)
- DOCK10 (dedicator of cytokinesis 10)
- DOK5 (docking protein 5)
- DOK6 (docking protein 6)
- DPP10 (dipeptidyl peptidase like 10)
- DPP6 (dipeptidyl peptidase like 6)
- DSCAML1 (DS cell adhesion molecule like 1)
- DSEL (dermatan sulfate epimerase like)
- E2F3 (E2F transcription factor 3)
- EDIL3 (EGF like and discoidin domains 3)
- ENPP2 (ectonucleotide pyrophosphatase/phosphodiesterase 2)
- FAM135B (family with sequence similarity 135 member B)
- FGFR1 (fibroblast growth factor receptor 1)
- FHOD3 (formin homology 2 domain containing 3)
- FKBP9 (FKBP prolyl isomerase 9)
- GABRB2 (gamma-aminobutyric acid type A receptor subunit beta2)
- GALNT10 (polypeptide N-acetylgalactosaminyltransferase 10)
- GOLGA4 (golgin A4)
- GPC3 (glypican 3)
- GPC5 (glypican 5)
- GPC6 (glypican 6)
- GRIN2B (glutamate ionotropic receptor NMDA type subunit 2B)
- GRIP1 (glutamate receptor interacting protein 1)
- IL1RAPL1 (interleukin 1 receptor accessory protein like 1)
- KCNAB1 (potassium voltage-gated channel subfamily A regulatory beta subunit 1)
- KCNC2 (potassium voltage-gated channel subfamily C member 2)
- KCNIP1 (potassium voltage-gated channel interacting protein 1)
- KLF12 (KLF transcription factor 12)
- LAMA5 (laminin subunit alpha 5)
- LAMP5 (lysosome associated membrane protein 5)
- LONRF1 (LON peptidase N-terminal domain and ring finger 1)
- LRP1B (LDL receptor related protein 1B)
- MAOB (monoamine oxidase B)
- MBNL2 (muscleblind like splicing regulator 2)
- ME1 (malic enzyme 1)
- METTL24 (methyltransferase like 24)
- MGAT4C (MGAT4 family member C)
- MMD (monocyte to macrophage differentiation associated)
- MYO10 (myosin X)
- MYO16 (myosin XVI)
- MYT1L (myelin transcription factor 1 like)
- NCOA1 (nuclear receptor coactivator 1)
- NFASC (neurofascin)
- NMNAT2 (nicotinamide nucleotide adenylyltransferase 2)
- NRIP3 (nuclear receptor interacting protein 3)
- NRXN3 (neurexin 3)
- OPCML (opioid binding protein/cell adhesion molecule like)
- PAH (phenylalanine hydroxylase)
- PARM1 (prostate androgen-regulated mucin-like protein 1)
- PCDH15 (protocadherin related 15)
- PCSK2 (proprotein convertase subtilisin/kexin type 2)
- PDE7B (phosphodiesterase 7B)
- PDGFRB (platelet derived growth factor receptor beta)
- PDK3 (pyruvate dehydrogenase kinase 3)
- PDS5B (PDS5 cohesin associated factor B)
- PDZRN3 (PDZ domain containing ring finger 3)
- PENK (proenkephalin)
- PEX5L (peroxisomal biogenesis factor 5 like)
- PGCKA1 (PDCD10 and GCKIII kinases associated 1)
- PHLDA1 (pleckstrin homology like domain family A member 1)
- PIEZO2 (piezo type mechanosensitive ion channel component 2)
- PKP4 (plakophilin 4)
- PLCB1 (phospholipase C beta 1)
- PLD5 (phospholipase D family member 5)
- PLPPR5 (phospholipid phosphatase related 5)
- PSD3 (pleckstrin and Sec7 domain containing 3)
- PTPRB (protein tyrosine phosphatase receptor type B)
- PTPRO (protein tyrosine phosphatase receptor type O)
- PTPRR (protein tyrosine phosphatase receptor type R)
- PTPRT (protein tyrosine phosphatase receptor type T)
- RASGRF2 (Ras protein specific guanine nucleotide releasing factor 2)
- RBM17 (RNA binding motif protein 17)
- RBMS1 (RNA binding motif single stranded interacting protein 1)
- RERE (arginine-glutamic acid dipeptide repeats)
- RHOBTB3 (Rho related BTB domain containing 3)
- RHPN1 (rhophilin Rho GTPase binding protein 1)
- ROBO1 (roundabout guidance receptor 1)
- RPS6KA2 (ribosomal protein S6 kinase A2)
- RYR1 (ryanodine receptor 1)
- RYR2 (ryanodine receptor 2)
- SCN4B (sodium voltage-gated channel beta subunit 4)
- SCN5A (sodium voltage-gated channel alpha subunit 5)
- SDK2 (sidekick cell adhesion molecule 2)
- SETBP1 (SET binding protein 1)
- SH3PXD2A (SH3 and PX domains 2A)
- SLC35G1 (solute carrier family 35 member G1)
- SLC39A8 (solute carrier family 39 member 8)
- SLC8A1 (solute carrier family 8 member A1)
- SLIT2 (slit guidance ligand 2)
- SLITRK1 (SLIT and NTRK like family member 1)
- SPAG16 (sperm associated antigen 16)
- SPATS2L (spermatogenesis associated serine rich 2 like)
- SPOCK3 (SPARC (osteonectin), cwcv and kazal like domains proteoglycan 3)
- SPON1 (spondin 1)
- SRPX2 (sushi repeat containing protein X-linked 2)
- SRRM4 (serine/arginine repetitive matrix 4)
- ST6GALNAC5 (ST6 N-acetylgalactosaminide alpha-2,6-sialyltransferase 5)
- STAC (SH3 and cysteine rich domain)
- SYTL4 (synaptotagmin like 4)
- THSD4 (thrombospondin type 1 domain containing 4)
- TMEM132D (transmembrane protein 132D)
- TMEM163 (transmembrane protein 163)
- TMX3 (thioredoxin related transmembrane protein 3)
- TSHZ2 (teashirt zinc finger homeobox 2)
- TSPAN6 (tetraspanin 6)
- TTC39C (tetratricopeptide repeat domain 39C)
- UBE2QL1 (ubiquitin conjugating enzyme E2 QL1)
- UNC5D (unc-5 netrin receptor D)
- VIPR2 (vasoactive intestinal peptide receptor 2)
- VWA8 (von Willebrand factor A domain containing 8)
- VWC2L (von Willebrand factor C domain containing 2 like)
- XKR4 (XK related 4)
- ZBTB20 (zinc finger and BTB domain containing 20)
- ZDHHC22 (zDHHC palmitoyltransferase 22)
- ZMAT4 (zinc finger matrin-type 4)
- ZNF385B (zinc finger protein 385B)
